ZNF280A (zinc finger protein 280A)
Homo sapiens, ChEA3 tissue library, pancreas

Content: genes co-expressed with the factor in samples of this tissue

Co-expressed genes (300):
ALDH7A1, GABRD, OSR1, GART, TRIM55, EREG, NUF2, PKD1L1, SEMA3A, CHEK2, MOK, RP11-864G5.1, HTR6, NKX2-5, CUBN, COL6A4P1, DLX1, MRPL30, AC018641.7, RAET1K, GPAT3, SHC3, FAM86JP, ICAM5, LIPA,
EEF1E1P1, IL27RA, SPRY4, RTTN, PDHA1, EPHA4, DNER, RP11-251G23.2, CDC20P1, GEMIN5, DENND10P1, CYB5B, AK4P3, DOCK11, PRPS2, HOXB9, NMT2, NFU1P2, RAP2B, FSD1, THSD1, ERCC1, FAAHP1, TPRG1, RP11-329A14.1,
DUXAP8, SLC39A10, RP11-331H2.4, DRC11, UAP1, ABCA10, GMPS, BRINP3, UBE2E3, HOXB8, RSPO4, INTS13, MYC, AC012512.1, DESI2, ERI1, SIX1, TFAP2A, PSPC1P1, RFC3, SGK1, CCT7P2, UHRF2, NT5E, RP11-575G13.2,
DPYD, TPTE2P6, NDC1, CBY2, SRGN, BFSP1, MTCYBP21, IGF2BP3, EPHX4, RBBP7, C5orf34, RUMY3, MCCC2, NUP155, PARPBP, PDHX, GPSM2, GNRH1, NPM1, CDCA7, RP11-761N21.2, SMS, ISM2, NOC3L, RP11-153M3.1,
CDCA2, NR2F1, ZMYM1, ZP3, DDX47, UGT1A12P, NDC80, COLGALT1, WDR75, SMURF2, WARS1, YARS2, RP11-573D15.1, SLC5A3, FEZ2, ZNF217, CGREF1, PBK, SLC38A2, NRROS, RP11-114H23.3, SH3TC2, EPOP, F2R, PTX3,
GCSHP5, RP11-756A22.7, CCDC68, RP11-294L11.1, EIF3M, FAM86GP, C1QL4, SLC16A1, RP11-312J18.5, H2AP, MCM6, GINS4, KLHL10, GNL3LP1, AC009487.6, ABCC2, GAPDHP14, DFFA, ORC5, ADAM11, HNRNPA1P10, ADARB1, RAB27B, DONSON, PTCD3,
SRPK1, STMN3, HMMR, MTND5P1, PDE10A, RP11-178C3.8, BZW2, CPSF3, CCDC190, GSTT2B, AIFM1, RP11-550F7.1, AKR1C6P, NPAS1, CALB2, CFAP57, ERMP1, ASPM, RP11-545J16.1, MND1, CFAP299, DHX33, NPM1P24, MAK16, CLDN11,
ACOT9, TUFM, PMS2P10, GS1-393G12.13, GFM2, PRDM8, ULBP3, FMNL2, SLCO1B3, NPM1P9, GTF2H3, THOC3, ZNF887P, ANKRD50, EIF2S3, PLBD1, WDR3, APOBEC3B, PPIAP19, MRPL39, KIF20B, NLN, SPACDR, AC083899.3, KIF14,
DKC1, NEMP2, RP11-339B21.8, GLO1, SHCBP1, IQCJ, MSH2, NEK2, RP3-382I10.7, PAICS, ARMC12, WDR12, CEP170, LMNTD1, OLA1, SUPV3L1, DHFR, ANKRD34B, MBTPS2, DLGAP5, LSM12, FAM216A, KCNIP3, YY2, TXLNG,
CTD-2554C21.1, TTK, CBR3, CKAP2, DLG1, SFR1, CYP4Z1, GTPBP4, SLC45A1, RRP1B, PTCD2, HPRT1, ESCO2, GAS1, SIX4, RP11-390K5.1, NAE1, HENMT1, PHB2, C1QBP, KIF18A, NOB1, MASTL, CCT4, RAD51AP1,
CCT8, NIP7, VEGFC, LOC102724560, SEH1L, USP10, CSE1L, CCDC71L, ERCC6, ALG1L13P, ADGRG6, PRMT3, GOLGA8H, NUDT21, PWP2, ECT2, AC011290.5, HSD17B1P1, RGMB, TAF5, SERPINB9, ARL4C, RP11-216L13.17, CAPRIN2, RFWD3,
BTN2A3P, TRBV13, PYGL, SMC4, RP11-130L8.3, CDC25C, DTL, CASTOR1, SPTLC1P1, OGFOD1, DNM1L, MT1E, CCDC77, HSPD1, KPNA4, ADTRP, PGAP1, RP11-120B7.1, STK17A, SNTB2, ERCC6L, ADI1, RP11-1223D19.2, FOXD2, SEC63P1
